GO term: acidic amino acid transport
Species: Bos taurus
Database: Gene Ontology annotations
Description: The directed movement of acidic amino acids, amino acids with a pH below 7, into, out of or within a cell, or between cells, by means of some agent such as a transporter or pore.
Identifier: GO:0015800
Parent terms: is a amino acid transport
Child terms with annotated genes: glutamate secretion (2); aspartate transmembrane transport (15); L-glutamate import (19); gamma-aminobutyric acid import (3)
Aspect: biological process
Evidence codes: IEA electronic annotation

Genes annotated directly (1):
- SLC38A2 (solute carrier family 38 member 2): involved in, IEA

Further genes annotated to more specific terms (28):
SLC25A13, SLC1A3, ARL6IP5, SLC17A7, SLC7A11, KCNK1, SLC25A12, VPS54, SLC3A1, SLC1A2, SLC1A4, TTYH3, GJA1, SLC1A6, LRRC8B, SLC1A1, SLC25A22, SLC1A5, SLC7A14, SLC32A1, SLC6A1, UCP2, SLC38A6, LRRC8C, SLC1A7,
LRRC8E, TTYH1, SLC17A6
